Organism: Homo sapiens
Source: miEAA, miRTarBase mature

microRNAs (64):
hsa-miR-1197 hsa-miR-1277-5p hsa-miR-1279 hsa-miR-190a-3p hsa-miR-1914-3p hsa-miR-204-3p hsa-miR-2278 hsa-miR-30c-1-3p hsa-miR-30c-2-3p hsa-miR-3152-5p hsa-miR-3163 hsa-miR-3184-5p hsa-miR-3192-5p hsa-miR-3194-5p hsa-miR-329-3p hsa-miR-335-3p hsa-miR-362-3p hsa-miR-3941 hsa-miR-410-3p hsa-miR-423-5p hsa-miR-4313 hsa-miR-4314 hsa-miR-4453 hsa-miR-4538 hsa-miR-4641
hsa-miR-4646-5p hsa-miR-4661-5p hsa-miR-4687-5p hsa-miR-4710 hsa-miR-4731-3p hsa-miR-4789-3p hsa-miR-4789-5p hsa-miR-4801 hsa-miR-494-3p hsa-miR-5004-5p hsa-miR-5007-3p hsa-miR-510-3p hsa-miR-5194 hsa-miR-548aa hsa-miR-548ap-3p hsa-miR-548as-3p hsa-miR-548at-3p hsa-miR-548ay-3p hsa-miR-548t-3p hsa-miR-603 hsa-miR-619-5p hsa-miR-6506-5p hsa-miR-6511a-3p hsa-miR-6511b-3p hsa-miR-656-3p
hsa-miR-6731-5p hsa-miR-6734-5p hsa-miR-6738-5p hsa-miR-6778-3p hsa-miR-6788-5p hsa-miR-6791-3p hsa-miR-6813-3p hsa-miR-6829-3p hsa-miR-6836-3p hsa-miR-6878-5p hsa-miR-6889-3p hsa-miR-7108-3p hsa-miR-8085 hsa-miR-8485

microRNA set: AJAP1
